Organism: Mus musculus
Source: MSigDB 2026.2.Mm, Mammalian Phenotype Ontology

Members (22):
B3galt2, Slc24a3, Adad2, Slitrk1, Csf1r, Hnf4g, Jup, Parp8, Mag, Qrfp, Gpr156, Tsc2, Clvs1, Arid1b, Slc18a2, Fam161a, Oprd1, Tph2, Kmt2d, Tnf, Elof1, Rrp8

Gene set: MP_DECREASED_COPING_RESPONSE
reduced ability to respond productively to a stressful situation
Exact source: MP:0003064
